Organism: Homo sapiens
Source: CellMarker 2.0
Tissue: Undefined
Condition: normal

Marker genes (1):
- STRO-1: review (PMID 24386551)

Cell type: Stromal stem cell, Undefined
Cell Ontology: CL:0000034
Papers: Specific protein markers for stem cell cross-talk with neighboring cells in the environment. International journal of stem cells 2014 (PMID 24386551)
